# cellular response to exogenous dsRNA

Organism: Gallus gallus
Source: Gene Ontology annotations
Aspect: biological process
Evidence codes: IBA biological aspect of ancestor; IEA electronic annotation

Any process that results in a change in state or activity of a cell (in terms of movement, secretion, enzyme production, gene expression, etc.) as a result of an exogenous double-stranded RNA stimulus.

Genes annotated directly (5):
- CGAS (cyclic GMP-AMP synthase): involved in, IBA; IEA
- IFIH1 (interferon induced with helicase C domain 1): involved in, IEA
- MUL1 (mitochondrial E3 ubiquitin protein ligase 1): involved in, IEA
- TMEM173 (transmembrane protein 173): involved in, IEA
- ZAP1 (zinc finger antiviral protein 1): involved in, IBA

Identifier: GO:0071360
Synonyms: cellular response to exogenous double-stranded RNA
Parent terms: is a response to exogenous dsRNA; is a cellular response to dsRNA
